Relations of Homo sapiens CDH9 in curated interaction databases, through Pathway Commons

CDH9 interacts with CDH10 (HPRD) [PMID 10861224]; CDH15 (HPRD) [PMID 10861224]; CDH18 (HPRD) [PMID 10861224]; CDH6 (HPRD) [PMID 10861224]; CDH7 (HPRD) [PMID 10861224]; CTNNB1 (BioGRID/HPRD) [PMID 10861224]; ELAVL1 (BioGRID) [PMID 19322201]; HNRNPL (BioGRID) [PMID 28611215]; KIF14 (BioGRID) [PMID 31586073]; KIF20A (BioGRID) [PMID 31586073]; MEOX2 (BioGRID) [PMID 24722188].